MP:0003974 abnormal endocardium morphology
Mus musculus, Enrichr library MGI Mammalian Phenotype 2017

Set type: genes associated with a phenotype

Genes (23):
- Pik3ca (phosphatidylinositol-4,5-bisphosphate 3-kinase catalytic subunit alpha)
- Slc8a1 (solute carrier family 8 (sodium/calcium exchanger), member 1)
- Idua (iduronidase, alpha-L)
- Rasip1 (Ras interacting protein 1)
- Efnb2 (ephrin B2)
- Thbd (thrombomodulin)
- Ptk2 (PTK2 protein tyrosine kinase 2)
- Hey2 (hairy/enhancer-of-split related with YRPW motif 2)
- Wasf2 (WASP family, member 2)
- Eng (endoglin)
- Tsc2 (TSC complex subunit 2)
- Flrt2 (fibronectin leucine rich transmembrane protein 2)
- Mapk7 (mitogen-activated protein kinase 7)
- Ephb4 (Eph receptor B4)
- Acvrl1 (activin A receptor, type II-like 1)
- Ovol2 (ovo like zinc finger 2)
- Adgrg6 (adhesion G protein-coupled receptor G6)
- Fn1 (fibronectin 1)
- Smad6 (SMAD family member 6)
- Ptprj (protein tyrosine phosphatase receptor type J)
- Angpt1 (angiopoietin 1)
- Abi1 (abl interactor 1)
- Tie1 (tyrosine kinase with immunoglobulin-like and EGF-like domains 1)
